# Angiotensin-converting enzyme-like (ACE)

Organism: Drosophila melanogaster
Source: FlyBase gene groups

Angiotensin-converting enzyme-like peptidyl-dipeptidases (ACE-DC) (2):
Acer, Ance

Angiotensin-converting pseudoenzymes (ACE-PSEU) (4):
- Ance-4 (Ance-4)
- Ance-3 (Ance-3)
- Ance-5 (Ance-5)
- Ance-2 (Ance-2)

Identifier: FBgg0001388
Child terms with annotated genes: Angiotensin-converting enzyme-like peptidyl-dipeptidases (ACE-DC) (2); Angiotensin-converting pseudoenzymes (ACE-PSEU) (4)
